SynGO Synaptic Gene Annotations
Organism: Homo sapiens
Source: Harmonizome
Curated annotations of genes with synaptic processes and components

modification of synaptic structure, modulating synaptic transmission: MMP9
postsynaptic cytoskeleton organization: ENAH, KIF2C
synaptic vesicle endosomal processing: CTSD, RAB11A, RAB35, TBC1D24
synaptic vesicle docking: CTBP2, PPFIA3, RIMS1, RIMS2, VAMP2
  The initial attachment of a synaptic vesicle membrane to the presynaptic membrane, mediated by proteins protruding from the membrane of the synaptic vesicle and the target membrane. (Gene Ontology, GO_0016081)
protein catabolic process, modulating synaptic transmission: RNF216
protein catabolic process at postsynapse: ADAM10, CAPN1, CAPN2, PSEN1, PSEN2
structural constituent of postsynaptic specialization: GIT1, MAGI2, RAPSN
postsynaptic neurotransmitter receptor diffusion trapping: CACNG2, SHISA6, SLC12A5
postsynaptic density assembly: C1QL2, C1QL3, CSMD2, NPTX1, NRXN3, NTRK3
  The aggregation, arrangement and bonding together of a set of components to form a postsynaptic density, a region that lies adjacent to the cytoplasmic face of the postsynaptic membrane at excitatory synapse. (Gene Ontology, GO_0097107)
regulation of synaptic vesicle neurotransmitter loading: GAPDH, SLC10A4
regulation protein catabolic process at presynapse: PRKN, RAB26, TNFRSF25, USP5
synaptic vesicle lumen: PENK
  The volume enclosed by the synaptic vesicle membrane. (Gene Ontology, GO_0034592)
postsynaptic endocytic zone membrane: DNM3, RAB5A
metabolism: ABHD17B, SLC6A17, SLC6A7, SLC6A8
  disease cluster belonging to disease group metabolic (Genetic Association Database)
postsynaptic specialization of symmetric synapse: IGSF9B, IQSEC3, SEPTIN11
anterograde axonal protein transport: EXOC2, FEZ1
ATP metabolic process in the postsynapse: GAPDH
extrinsic component of synaptic membrane: OLFM1, SARM1
structural constituent of synapse-associated extracellular matrix: LAMB2
regulation of synaptic signaling by nitric oxide: ROR2, WNT5A
regulation of postsynapse to nucleus signaling pathway: JAK2, WNT3A
integral component of presynaptic endosome membrane: VAMP4, VTI1B
extracellular matrix of synaptic cleft: AGRN, LAMA5, MMP9, SPARCL1, TNC
postsynaptic recycling endosome: AP3M1, RAB11A, SNX27, VPS26B
presynaptic signaling pathway: SIPA1L2
neurotransmitter reuptake: SLC1A2, SLC6A1, SLC6A2, SLC6A4
axonal transport of messenger ribonucleoprotein complex: TERF2
synaptic vesicle to endosome fusion: STX12, STX6, STX7, VAMP4, VTI1A
  Fusion of a synaptic vesicle with the membrane of an endosome. (Gene Ontology, GO_0016189)
neurotransmitter uptake: SLC1A6, SLC1A7, SLC6A11, SLC6A2, SLC6A3, SLC6A9
  The directed movement of neurotransmitters into neurons or glial cells. This process leads to inactivation and recycling of neurotransmitters. It does not occur during cholinergic synaptic transmission. Instead, acetylcholine is enzymatically degraded in the synaptic cleft. (Gene Ontology, GO_0001504)
postsynaptic specialization membrane of symmetric synapse: MKLN1
